Curated Gene Ontology annotations of one organism
Evidence codes: ISS sequence or structural similarity

DNA geometric change (biological process, GO:0032392)
- N335_07076 (HMG box domain-containing protein): involved in, ISS

absorption of visible light (biological process, GO:0016038)
- N335_05604 (Rhodopsin): involved in, ISS

chondrocyte development (biological process, GO:0002063)
- N335_13357 (receptor protein serine/threonine kinase): involved in, ISS

endochondral bone morphogenesis (biological process, GO:0060350)
- N335_13357: involved in, ISS
- N335_03217 (Bone morphogenetic protein receptor type-2): involved in, ISS

light absorption (biological process, GO:0016037)
- N335_05604: involved in, ISS

negative regulation of appetite (biological process, GO:0032099)
- N335_13111 (Glucagon / GIP / secretin / VIP family domain-containing protein): involved in, ISS

negative regulation of chondrocyte proliferation (biological process, GO:1902731)
- N335_13357: involved in, ISS

negative regulation of satellite cell differentiation (biological process, GO:1902725)
- N335_01107 (Glypican-1): involved in, ISS

negative regulation of skeletal muscle satellite cell proliferation (biological process, GO:1902723)
- N335_01107: involved in, ISS

positive regulation of cartilage development (biological process, GO:0061036)
- N335_13357: involved in, ISS
- N335_03217: involved in, ISS

positive regulation of skeletal muscle satellite cell differentiation (biological process, GO:1902726)
- N335_01107: involved in, ISS

positive regulation of skeletal muscle satellite cell proliferation (biological process, GO:1902724)
- N335_01107: involved in, ISS

protein sumoylation (biological process, GO:0016925)
- N335_06196 (Small ubiquitin-related modifier): involved in, ISS

proteoglycan biosynthetic process (biological process, GO:0030166)
- N335_13357: involved in, ISS
- N335_03217: involved in, ISS

response to antibiotic (biological process, GO:0046677)
- N335_07341 (Histidine kinase/HSP90-like ATPase domain-containing protein): involved in, ISS

response to cold (biological process, GO:0009409)
- N335_05428 (Heat shock 70 kDa protein): involved in, ISS
- N335_07341: involved in, ISS
- N335_12209 (60 kDa heat shock protein, mitochondrial): involved in, ISS

response to dexamethasone (biological process, GO:0071548)
- N335_09172 (Solute carrier family 2, facilitated glucose transporter member 1): involved in, ISS (occurs in myoblast)

response to heat (biological process, GO:0009408)
- N335_05428: involved in, ISS
- N335_07341: involved in, ISS

response to insulin (biological process, GO:0032868)
- N335_09172: involved in, ISS (occurs in myoblast)

sarcomere organization (biological process, GO:0045214)
- N335_08796 (Alpha-actinin-1): involved in, ISS (occurs in skeletal muscle myoblast)

skeletal muscle fiber development (biological process, GO:0048741)
- N335_08796: involved in, ISS (occurs in skeletal muscle myoblast)

axon (cellular component, GO:0030424)
- N335_13952 (Neuronal acetylcholine receptor subunit alpha-7): located in, ISS (part of midbrain; part of diencephalic nucleus; part of neuropil)

bicellular tight junction (cellular component, GO:0005923)
- N335_08796: located in, ISS

cell leading edge (cellular component, GO:0031252)
- N335_04959 (Cysteine and glycine-rich protein 1): located in, ISS
- N335_08796: located in, ISS

cytoplasm (cellular component, GO:0005737)
- N335_13952: located in, ISS (part of midbrain; part of diencephalic nucleus; part of neuropil)
- N335_07341: located in, ISS
- N335_04959: located in, ISS
- N335_10032 (superoxide dismutase): located in, ISS (part of pigmented layer of retina; part of outer plexiform layer of retina; part of retinal ganglion cell; part of camera-type eye photoreceptor cell)
- N335_13287 (Eukaryotic translation initiation factor 2 subunit 1): located in, ISS
- N335_05119 (Aquaporin-5): located in, ISS (part of crypt of Lieberkuhn of jejunum)

cytoskeleton (cellular component, GO:0005856)
- N335_05852 (Actin, cytoplasmic type 5): located in, ISS
- N335_05422 (Actin, cytoplasmic 1): located in, ISS

dendrite (cellular component, GO:0030425)
- N335_13952: located in, ISS (part of midbrain; part of diencephalic nucleus; part of neuropil)

dense body (cellular component, GO:0097433)
- N335_05852: located in, ISS
- N335_05422: located in, ISS
- N335_08796: located in, ISS

extracellular region (cellular component, GO:0005576)
- N335_03485 (Thyroglobulin type-1 domain-containing protein): located in, ISS
- N335_02502 (Prolactin): located in, ISS

focal adhesion (cellular component, GO:0005925)
- N335_04959: located in, ISS
- N335_05852: located in, ISS
- N335_05422: located in, ISS
- N335_08796: located in, ISS

inner dense plaque of desmosome (cellular component, GO:0090637)
- N335_08796: located in, ISS

lamellipodium (cellular component, GO:0030027)
- N335_08796: located in, ISS

lateral plasma membrane (cellular component, GO:0016328)
- N335_08796: located in, ISS

nucleus (cellular component, GO:0005634)
- N335_07341: located in, ISS
- N335_05080 (Prospero domain-containing protein): located in, ISS
- N335_07994 (Nuclear respiratory factor 1 NLS/DNA-binding dimerisation domain-containing protein): located in, ISS

outer dense plaque of desmosome (cellular component, GO:0090636)
- N335_08796: located in, ISS

perikaryon (cellular component, GO:0043204)
- N335_13952: located in, ISS (part of midbrain; part of diencephalic nucleus; part of neuropil)

plasma membrane (cellular component, GO:0005886)
- N335_05852: located in, ISS
- N335_05422: located in, ISS

sarcolemma (cellular component, GO:0042383)
- N335_08796: located in, ISS

smooth muscle dense body (cellular component, GO:0030486)
- N335_08796: located in, ISS

stress fiber (cellular component, GO:0001725)
- N335_04959: located in, ISS
- N335_08796: located in, ISS

terminal web (cellular component, GO:1990357)
- N335_08796: located in, ISS

zonula adherens (cellular component, GO:0005915)
- N335_08796: located in, ISS

DNA binding, bending (molecular function, GO:0008301)
- N335_07076: enables, ISS

RNA polymerase II cis-regulatory region sequence-specific DNA binding (molecular function, GO:0000978)
- N335_07994: enables, ISS

alpha-actinin binding (molecular function, GO:0051393)
- N335_08796: enables, ISS

bubble DNA binding (molecular function, GO:0000405)
- N335_07076: enables, ISS

calcium ion binding (molecular function, GO:0005509)
- N335_05266 (Troponin C, slow skeletal and cardiac muscles): enables, ISS

carbon monoxide binding (molecular function, GO:0070025)
- N335_10032: enables, ISS

four-way junction DNA binding (molecular function, GO:0000400)
- N335_07076: enables, ISS

oxygen binding (molecular function, GO:0019825)
- N335_10032: enables, ISS

protein homodimerization activity (molecular function, GO:0042803)
- N335_07994: enables, ISS
- N335_08796: enables, ISS

supercoiled DNA binding (molecular function, GO:0097100)
- N335_07076: enables, ISS

transcription corepressor activity (molecular function, GO:0003714)
- N335_02432 (Histone deacetylase 3): enables, ISS

vinculin binding (molecular function, GO:0017166)
- N335_08796: enables, ISS

Organism: Phaethon lepturus
